# phf6

Organism: Homo sapiens
Source: Harmonizome dataset GeneRIF Biological Term Annotations
Set type: biological term
Association: gene-biological term associations from literature-supported statements describing functions of genes
Measurement: association by literature curation

PHD finger protein 6. This gene is a member of the plant homeodomain (PHD)-like finger (PHF) family. It encodes a protein with two PHD-type zinc finger domains, indicating a potential role in transcriptional regulation, that localizes to the nucleolus. Mutations affecting the coding region of this gene or the splicing of the transcript have been associated with Borjeson-Forssman-Lehmann syndrome (BFLS), a disorder characterized by mental retardation, epilepsy, hypogonadism, hypometabolism, obesity, swelling of subcutaneous tissue of the face, narrow palpebral fissures, and large ears. Alternate splicing results in multiple transcript variants, encoding different isoforms. [provided by RefSeq, Jun 2010] (NCBI Entrez Gene Database, 84295)

Genes (6):
JAK1, MAPT, MIR424, NOTCH1, PHF6, SOX3
